Organism: Macaca mulatta
Source: Gene Ontology annotations
Aspect: biological process
Evidence codes: ISS sequence or structural similarity

Genes annotated directly (1):
- GAS6 (growth arrest specific 6): involved in, ISS

GO term: positive regulation of glomerular filtration
Any process that activates or increases the frequency, rate or extent of glomerular filtration. Glomerular filtration is the process whereby blood is filtered by the glomerulus into the renal tubule.
Identifier: GO:0003104
Parent terms: is a regulation of glomerular filtration; is a positive regulation of multicellular organismal process
Regulates: positively regulates glomerular filtration
